Organism: Homo sapiens
Source: Harmonizome dataset DisGeNET Gene-Disease Associations
Set type: disease
Association: gene-disease associations curated from genetic association studies
Measurement: genetic association by data aggregation from genome-wide association and other genetic association studies

Genes (141):
- PNKP (polynucleotide kinase 3'-phosphatase)
- PHGDH (phosphoglycerate dehydrogenase)
- SSTR2 (somatostatin receptor 2)
- GOSR2 (golgi SNAP receptor complex member 2)
- CHRNA3 (cholinergic receptor nicotinic alpha 3 subunit)
- GABRG2 (gamma-aminobutyric acid type A receptor subunit gamma2)
- TRH (thyrotropin releasing hormone)
- NPY (neuropeptide Y)
- SYNGAP1 (synaptic Ras GTPase activating protein 1)
- ACAT1 (acetyl-CoA acetyltransferase 1)
- SLC30A1 (solute carrier family 30 member 1)
- MECP2 (methyl-CpG binding protein 2)
- ATP6AP2 (ATPase H+ transporting accessory protein 2)
- FAAH (fatty acid amide hydrolase)
- POMC (proopiomelanocortin)
- DNM1 (dynamin 1)
- ADGRV1 (adhesion G protein-coupled receptor V1)
- GNAO1 (G protein subunit alpha o1)
- PRICKLE1 (prickle planar cell polarity protein 1)
- NRP2 (neuropilin 2)
- ST20-MTHFS (ST20-MTHFS readthrough)
- SLC25A22 (solute carrier family 25 member 22)
- CNNM2 (cyclin and CBS domain divalent metal cation transport mediator 2)
- TK2 (thymidine kinase 2)
- PIGP (phosphatidylinositol glycan anchor biosynthesis class P)
- IMPA1 (inositol monophosphatase 1)
- DRD1 (dopamine receptor D1)
- APOE (apolipoprotein E)
- PVALB (parvalbumin)
- HTR1A (5-hydroxytryptamine receptor 1A)
- CHRNA7 (cholinergic receptor nicotinic alpha 7 subunit)
- GABRA5 (gamma-aminobutyric acid type A receptor subunit alpha5)
- STX1B (syntaxin 1B)
- CYP11A1 (cytochrome P450 family 11 subfamily A member 1)
- POLG (DNA polymerase gamma, catalytic subunit)
- MIB1 (MIB E3 ubiquitin protein ligase 1)
- GABRA1 (gamma-aminobutyric acid type A receptor subunit alpha1)
- IL6 (interleukin 6)
- TSC1 (TSC complex subunit 1)
- TSC2 (TSC complex subunit 2)
- CHRNA4 (cholinergic receptor nicotinic alpha 4 subunit)
- ALPL (alkaline phosphatase, biomineralization associated)
- TCF4 (transcription factor 4)
- PAM (peptidylglycine alpha-amidating monooxygenase)
- EPM2A (EPM2A glucan phosphatase, laforin)
- CLU (clusterin)
- KCNA2 (potassium voltage-gated channel subfamily A member 2)
- PTGS2 (prostaglandin-endoperoxide synthase 2)
- BDNF (brain derived neurotrophic factor)
- SCN1A (sodium voltage-gated channel alpha subunit 1)
- GAD2 (glutamate decarboxylase 2)
- SCN2A (sodium voltage-gated channel alpha subunit 2)
- DRD3 (dopamine receptor D3)
- IDH2 (isocitrate dehydrogenase (NADP(+)) 2)
- GRIK1 (glutamate ionotropic receptor kainate type subunit 1)
- SCN9A (sodium voltage-gated channel alpha subunit 9)
- CHRM1 (cholinergic receptor muscarinic 1)
- TBCD (tubulin folding cofactor D)
- KCNA1 (potassium voltage-gated channel subfamily A member 1)
- SLC1A1 (solute carrier family 1 member 1)
- SST (somatostatin)
- NOS2 (nitric oxide synthase 2)
- MPDZ (multiple PDZ domain crumbs cell polarity complex component)
- NOS1 (nitric oxide synthase 1)
- AGT (angiotensinogen)
- ATP7A (ATPase copper transporting alpha)
- LETM1 (leucine zipper and EF-hand containing transmembrane protein 1)
- SLC2A1 (solute carrier family 2 member 1)
- GAMT (guanidinoacetate N-methyltransferase)
- MTHFS (methenyltetrahydrofolate synthetase)
- PLPPR1 (phospholipid phosphatase related 1)
- BCHE (butyrylcholinesterase)
- PIGM (phosphatidylinositol glycan anchor biosynthesis class M)
- ACHE (acetylcholinesterase (Yt blood group))
- SIK1 (salt inducible kinase 1)
- ABCC2 (ATP binding cassette subfamily C member 2)
- CHRNA5 (cholinergic receptor nicotinic alpha 5 subunit)
- ADRA1B (adrenoceptor alpha 1B)
- SLC6A1 (solute carrier family 6 member 1)
- NEUROD2 (neuronal differentiation 2)
- FOS (Fos proto-oncogene, AP-1 transcription factor subunit)
- SLC17A7 (solute carrier family 17 member 7)
- PCDH19 (protocadherin 19)
- ABAT (4-aminobutyrate aminotransferase)
- ARX (aristaless related homeobox)
- IFNB1 (interferon beta 1)
- CCK (cholecystokinin)
- STXBP1 (syntaxin binding protein 1)
- SLC8A1 (solute carrier family 8 member A1)
- GHRL (ghrelin and obestatin prepropeptide)
- SLC12A5 (solute carrier family 12 member 5)
- ADCYAP1 (adenylate cyclase activating polypeptide 1)
- SYN2 (synapsin II)
- LEP (leptin)
- ALAD (aminolevulinate dehydratase)
- HTR1B (5-hydroxytryptamine receptor 1B)
- NGFR (nerve growth factor receptor)
- CHRNB4 (cholinergic receptor nicotinic beta 4 subunit)
- SOD2 (superoxide dismutase 2)
- NHLRC1 (NHL repeat containing E3 ubiquitin protein ligase 1)
- CDKL5 (cyclin dependent kinase like 5)
- CHD2 (chromodomain helicase DNA binding protein 2)
- MT3 (metallothionein 3)
- FOLR1 (folate receptor alpha)
- PDYN (prodynorphin)
- INS (insulin)
- GABRD (gamma-aminobutyric acid type A receptor subunit delta)
- SCN1B (sodium voltage-gated channel beta subunit 1)
- REST (RE1 silencing transcription factor)
- NGF (nerve growth factor)
- TRIM8 (tripartite motif containing 8)
- CNR1 (cannabinoid receptor 1)
- FGF2 (fibroblast growth factor 2)
- OPRM1 (opioid receptor mu 1)
- ABCB1 (ATP binding cassette subfamily B member 1)
- SLC6A2 (solute carrier family 6 member 2)
- IL1B (interleukin 1 beta)
- PRKCD (protein kinase C delta)
- FOXG1 (forkhead box G1)
- CAT (catalase)
- NGLY1 (N-glycanase 1)
- SIGMAR1 (sigma receptor chaperone 1)
- CHAT (choline O-acetyltransferase)
- OXT (oxytocin/neurophysin I prepropeptide)
- RBFOX1 (RNA binding fox-1 homolog 1)
- GABRB3 (gamma-aminobutyric acid type A receptor subunit beta3)
- SLC8A3 (solute carrier family 8 member A3)
- KCNQ2 (potassium voltage-gated channel subfamily Q member 2)
- GNB3 (G protein subunit beta 3)
- HCN1 (hyperpolarization activated cyclic nucleotide gated potassium channel 1)
- OPRK1 (opioid receptor kappa 1)
- CUX2 (cut like homeobox 2)
- DRD2 (dopamine receptor D2)
- CASK (calcium/calmodulin dependent serine protein kinase)
- PIGQ (phosphatidylinositol glycan anchor biosynthesis class Q)
- CRH (corticotropin releasing hormone)
- KCNMA1 (potassium calcium-activated channel subfamily M alpha 1)
- MAPK10 (mitogen-activated protein kinase 10)
- KCNJ11 (potassium inwardly rectifying channel subfamily J member 11)
- ADORA2A (adenosine A2a receptor)
- APEX1 (apurinic/apyrimidinic endodeoxyribonuclease 1)

Gene list: Epileptic Drop Attack
Link: https://www.disgenet.org/browser/0/1/0/C0270846
